# Lung-macrophage

Organism: Homo sapiens
Source: Enrichr library Tabula Sapiens
Set type: marker genes of a cell type
Resource: https://tabula-sapiens-portal.ds.czbiohub.org/

Genes (100):
SERF2, MT-ND1, RPS27A, YBX1, MT-ND4, ANXA2, GPX1, TYROBP, FABP4, MYL6, MT-ND3, RPL7A, RPL11, FCER1G, MT-ATP6, UBA52, EEF1A1, MT-CO2, TSPO, FAU, CSTB, RPL18, GRN, MT-ND5, EIF1,
RPLP1, TPT1, FTL, RPS15A, RPS18, RPL28, TMSB4X, RPL3, FABP5, B2M, CYBA, RPS9, RPS3, RPS23, CHIT1, MT-ND2, UBB, S100A11, CD63, VIM, ALOX5AP, CD81, ACP5, S100A4, C1QB,
RPL19, HLA-A, PTMA, CCL18, FN1, HLA-DPA1, APOC1, RPS14, FBP1, APOE, RPL15, CEBPB, OAZ1, RPL29, RPL13A, RPL12, RPS27, C1QA, RPS15, RPS8, S100A9, RPS4X, RPL41, CTSS, MT-CO3,
RPS13, RPS16, HLA-DRA, S100A6, TMSB10, FTH1, RPL34, LYZ, CD74, MT-CYB, LGALS3, CD9, MT-CO1, RPL30, CD52, HSP90AA1, CTSD, RPS19, S100A10, RPS2, RPL8, RPS24, RPL32, ACTG1, RPL18A
